GO term: minus-end-directed vesicle transport along microtubule
Species: Rattus norvegicus
Database: Gene Ontology annotations
Description: The directed movement of a vesicle towards the minus end of a microtubule, mediated by motor proteins. This process begins with the attachment of a vesicle to a microtubule, and ends when the vesicle reaches its final destination.
Identifier: GO:0072382
Synonyms: microtubule minus-end-directed vesicle localization
Parent terms: is a vesicle transport along microtubule; is a minus-end-directed organelle transport along microtubule
Aspect: biological process
Evidence codes: ISO sequence orthology

Genes annotated directly (1):
- Kifc1 (kinesin family member C1): acts upstream of or within, ISO
